TBX15 (T-box transcription factor 15)
Homo sapiens, ChEA3 tissue library, retina

Content: genes co-expressed with the factor in samples of this tissue

Co-expressed genes (300):
SMPX ASB5 MYL1 MYH7 MYL2 TNNI2 MYH3 TNNC2 MYH2 NRAP MYF6 ACTA1 MYBPC1 TCAP TNNT3 STAC3 MB AC011513.3 MYH13 RP11-100N3.2 MYL11 MRPS18CP4 OR5B3 RP11-94P11.3 IGKV3-7
MYH4 MYH15 UNC45B MYOZ1 RP11-284L19.1 CKM ACTN2 MYL10 CSRP3 EIF4HP2 RP11-811J10.1 RP11-489M13.3 CMYA5 IGHJ2 FUT6 KLHL41 MYOT NEB CASQ2 MYH1 IGHV3-71 OR5AL1 MYF5 SCN4A COX6A2
TNNT2 IGKV1D-16 PPP1R3A MYOZ2 ENO3 AC139085.2 HMGN1P5 CALCP IGHV3-47 RP11-21C4.5 STATH VN1R91P XIRP1 TXLNB ACTC1 RP1-85D24.2 MYH6 MYH7B COLQ PRAMEF7 SH3BGR AMPD1 FABP4 HSPD1P18 MUSTN1
DES STYXL2 TRBJ1-3 IGHJ3 OAT PPDPFL MYLK4 TNNI1 RP11-19J5.1 TBC1D3E KLHL40 OR4N3P TBC1D3D LDB3 RP11-158I9.1 OR4K13 IGLV2-18 SRL TRBV12-1 IGLL5 ATP2A1 GTF2F2P2 AC010655.1 MYOM1 SLC49A3
SMYD1 CTXN3 MUC20P1 TRAJ4 ADAM24P TRBC1 DUSP13B OVCH2 RAB41 MT-ND4 IGHV1OR15-1 RP11-294C11.4 LMOD2 RPS17P15 CHRNE IGLV3-27 ALX4 PLVAP ADH1C TRBVB IGLV8-61 CKMT2 ABRA TBC1D3C IGHA2
TBC1D3I ANKRD23 DUSP29 GARIN1B FLT1P1 TRDV2 KBTBD13 FMO7P VN1R1 OR7D1P RP11-157G21.2 RP11-666A8.11 CH17-224D4.1 MYOZ3 FHL1 IGKV2-24 MICF RPS23P8 IGLC1 GPR25 RP11-379K17.2 FGD3 MYL5 UQCRC2P1 MYO18A
FITM1 RPL9P33 CASQ1 RSKR PDK4 FAM90A3 IGIP RP11-810K23.9 ASB10 TRMT112P4 RP4-620E11.5 DCST2 CCL14 RP11-320A16.1 RP4-539M6.18 HJV COL24A1 LCN6 NPY6RP IL3RA ORM2 LY6L LMOD3 PSMD10P3 RP11-328L11.1
APOBEC2 IGHJ5 AC073621.2 RP11-752G15.4 RP11-366M4.8 IGHV1-24 TRAF1 MPTX1 IGKV6D-21 KLKB1 UBR2 GIMAP1-GIMAP5 AC124944.4 IGLV11-55 RTP2 IGF2 RIPK1 PLIN4 PPTC7 YJEFN3 NDRG2 RP11-166B2.9 RP11-680G24.7 RP11-958N24.4 GIPC3
SNRPCP1 IGKV2-30 ADPRHL1 RP11-1180F24.1 GPAA1P1 HHATL EFHD1 MSMB CAV3 GNGT1 JMJD6 IGHG1 SYNPO2L PER3 RP11-409C19.2 SAMD5 GPR84 ZRSR2 FAM47E-STBD1 ENPEP TRDN HSPB7 RP11-934B9.3 PLCD4 HPRT1P2
HRC RP11-63A23.2 GLYATL3 HMGCS2 ADH1B TRBV28 RP11-481E4.1 FAIM RP11-89C3.2 CCDC13 TRBJ2-2 CACNA1S IGHV1-69-2 LRRC52 STMN1P1 IGKV1-16 RP11-69M1.1 HMGN2P36 SDAD1P2 RP11-203P23.2 RPL7P3 TCEA3 AF228730.8 RP11-1134I14.6 JCHAIN
CA3 LPL RP11-726G1.1 RYR1 RP11-155G14.1 ACTL9 CH17-60O17.7 KCTD7 SAFB2 TRIM63 BIN1 TOB1 EZH1 TMOD1 DSTYK ZNF331 SGCG CTB-147C22.3 IL31 SYNPO2 AP3B2 MYOG GOLGA3 KCNJ10 TRAJ8
BATF AKTIP RP11-753C18.8 PLEKHA3P1 CAB39L HK2 ZMYND19 CORO6 SYNM DNAJA4 SLC13A4 MAN2A2 OPN1MW3 RP5-933K21.2 HERC3 S100B TIPE2 CNGB1 BHLHE41 NDUFA5P10 CIDEC PRSS38 CBX7 LENG8 RP11-129H15.1
